Organism: Homo sapiens
Source: Harmonizome dataset GO Biological Process Annotations 2025
Set type: biological process
Association: gene-biological process associations from curated gene annotations
Measurement: association by literature curation

Genes (29):
- RORA (RAR related orphan receptor A)
- FBP1 (fructose-bisphosphatase 1)
- FOXK1 (forkhead box K1)
- IRS2 (insulin receptor substrate 2)
- PMAIP1 (phorbol-12-myristate-13-acetate-induced protein 1)
- IRS1 (insulin receptor substrate 1)
- AKT2 (AKT serine/threonine kinase 2)
- MLYCD (malonyl-CoA decarboxylase)
- GNMT (glycine N-methyltransferase)
- PRKN (parkin RBR E3 ubiquitin protein ligase)
- ADIPOQ (adiponectin, C1Q and collagen domain containing)
- ZNF692 (zinc finger protein 692)
- OGT (O-linked N-acetylglucosamine (GlcNAc) transferase)
- RORC (RAR related orphan receptor C)
- SIRT1 (sirtuin 1)
- GPLD1 (glycosylphosphatidylinositol specific phospholipase D1)
- PDK3 (pyruvate dehydrogenase kinase 3)
- SLC45A3 (solute carrier family 45 member 3)
- PDK2 (pyruvate dehydrogenase kinase 2)
- SDHAF3 (succinate dehydrogenase complex assembly factor 3)
- ADIPOR1 (adiponectin receptor 1)
- FOXK2 (forkhead box K2)
- BCKDK (branched chain keto acid dehydrogenase kinase)
- AKT1 (AKT serine/threonine kinase 1)
- PDPK1 (3-phosphoinositide dependent protein kinase 1)
- DGKQ (diacylglycerol kinase theta)
- PDK4 (pyruvate dehydrogenase kinase 4)
- SELENOS (selenoprotein S)
- GNB3 (G protein subunit beta 3)

Gene list: regulation of glucose metabolic process
Any process that modulates the rate, frequency or extent of glucose metabolism. Glucose metabolic processes are the chemical reactions and pathways involving glucose, the aldohexose gluco-hexose. (Gene Ontology, GO_0010906)
Link: http://amigo.geneontology.org/amigo/term/GO:0010906
